Gene list: obsessive-compulsive disorder
Species: Homo sapiens
Database: Harmonizome dataset GAD Gene-Disease Associations
Description: An anxiety disorder characterized by recurrent, persistent obsessions or compulsions. Obsessions are the intrusive ideas, thoughts, or images that are experienced as senseless or repugnant. Compulsions are repetitive and seemingly purposeful behavior which the individual generally recognizes as senseless and from which the individual does not derive pleasure although it may provide a release from tension. (Experimental Factor Ontology, EFO_0004242)
Set type: disease
Association: gene-disease associations curated from genetic association studies
Measurement: genetic association by data aggregation from genome-wide association and other genetic association studies

Genes (6):
BDNF, COMT, HTR1B, MAOA, NTRK2, SLC6A4
